Therapeutic Target Database, clinical trial target

Drugs by highest clinical status
Phase 1: GSK3368715
Investigative: RM65 (inhibitor); AMI-1 (inhibitor)

Function: Constitutes the main enzyme that mediates monomethylation and asymmetric dimethylation of histone H4 'Arg-4' (H4R3me1 and H4R3me2a, respectively), a specific tag for epigenetic transcriptional activation. May be involved in the regulation of TAF15 transcriptional activity, act as an activator of estrogen receptor (ER)-mediated transactivation, play a key role in neurite outgrowth and act as a negative regulator of megakaryocytic differentiation, by modulating p38 MAPK pathway. Methylates RBM15, promoting ubiquitination and degradation of RBM15. Methylates FOXO1 and retains it in the nucleus increasing its transcriptional activity. Methylates CHTOP and this methylation is critical for its 5-hydroxymethylcytosine (5hmC)-binding activity. Methylates H4R3 in genes involved in glioblastomagenesis in a CHTOP- and/or TET1-dependent manner. Arginine methyltransferase that methylates (mono and asymmetric dimethylation) the guanidino nitrogens of arginyl residues present in proteins such as ESR1, histone H2, H3 and H4, ILF3, HNRNPA1, HNRNPD, NFATC2IP, SUPT5H, TAF15, EWS, HABP4 and SERBP1.
EC number: EC 2.1.1.319
Class: Methyltransferase
Synonyms: Protein arginine N-methyltransferase 1; Interferon receptor 1-bound protein 4; IR1B4; Histone-arginine N-methyltransferase PRMT1; HRMT1L2; HMT2
Gene: PRMT1
Target: Protein arginine methyltransferase 1 (PRMT1)
